Organism: Homo sapiens
Source: Enrichr library BioPlex 2017
Set type: proteins that physically interact with the named protein or belong to its complex
Resource: http://bioplex.hms.harvard.edu/

Genes (18):
BPIFA1, LTF, MUC5B, SERPINA1, MPO, EAF1, IGHA1, JCHAIN, PIGR, CTSG, ZNRD2, IGHG2, ELL3, IGKC, DMBT1, HP, SNRPA1, IL17RA

Set: NARG2
